Transcription factor: ZFHX3 (zinc finger homeobox 3)
Species: Homo sapiens
Database: ChEA3 tissue library, retina
Content: genes co-expressed with the factor in samples of this tissue

Co-expressed genes (300):
STUM, DUSP9, PAGE1, HOXC13, MAGEB2, RPS24P17, HOXA13, HOXA11, C11orf86, HOXC11, CTC-295J13.3, CPS1, CT83, ALPI, ALPG, RP11-599B13.9, OSBPL5, MAGEA3, S100P, ALPP, MISP, ART1, RP11-470B22.1, SPINK6, AKAP8P1,
PRSS21, PSCA, FOXN1, HOXA10, SLC12A3, POU2AF2, PCSK9, HOXC10, RAP2CP1, RP11-471M2.4, PNKDP1, TLX3, HOXA10-HOXA9, BST2, MAGEA9, MRPS35P3, RRM1, RP11-762N20.1, TNFSF9, AC006130.4, EIF1P4, MCRIP2P1, MAGEB6, RP3-406C18.1, MAGEA6,
RP11-810P12.1, SLC7A5P2, H2AC19, RP11-748H22.1, CD24P2, TPT1P12, PKP3, CTD-2139B15.1, GDA, NPY4R2, RP11-736N17.9, LY6K, KCNK15, CCN5, AC092570.1, SLC25A24P1, AC087762.1, PTGES, IGHV1OR15-4, RP11-361C13.1, MFSD12, MYPN, RP1-169K13.3, ABCC2, RPL18P13,
PRAC2, EPPK1, MSLNL, RP11-313M3.1, PTMAP4, TEKTIP1, DNMT3L, SSU72P6, NKX2-3, RP1-142F18.2, GLP2R, H3C15, H3C14, PRR23A, SAPCD2P3, MYZAP, TESC, PZP, ASS1P1, CD70, IGFL1P1, RP11-144G6.13, EPGN, RP1-85D24.1, AC016577.1,
MSLN, H4C9, CH17-38B12.4, MTND3P1, HOXA6, C19orf33, RP11-666O2.4, H3C13, ENPP7, RP11-775A1.2, ECEL1P1, RNY4P13, LGALS9B, CLDN7, S100A4, EVPLL, RHOG, RNF182, TMEM238, SLC43A3, NXPE2, HOXC5, HMGN1P16, MAGEB17, CTB-159G17.4,
OXCT1, CFD, FGL1, AGFG2, AVPI1, NPY4R, CDYL2, RP11-460N20.3, PRTN3, RP11-448K10.1, CTD-3222D19.2, SNX18P2, RP13-766D20.1, SNRPCP5, TFRC, PDE1A, SSU72L4, ATP5MC1P6, H2AC12, RHOV, OR51R1P, FZD10, ECEL1P3, GJB3, SSTR1,
IMPA2, CAPG, NKX2-8, H3C10, RPS2P25, ANXA8, AC009133.22, HMX3, RP1-4G17.5, EN2, H3C4, RP11-589M2.1, GPATCH4, CHAF1A, ZBTB45P2, H3P26, PASD1, PDCD6, TMPRSS3, SOX17, VTI1BP4, MYC, RP11-354B3.1, PRDM15, MRM3,
RP11-718M20.5, CTC-429P9.4, FEN1, LRFN4, CTD-2138O14.1, DNPH1, RP11-712L6.8, H3C9P, RP11-864G5.8, AL022578.1, AL022344.2, EBP, NUP98, PRR25, ZG16B, SACK1A, H4C14, HNRNPA1P33, LENG9, H1-1, PITX1, ANXA2R, CARD10, CDA, H4C11,
OAS1, MAGEA12, MID1IP1, CH507-9B2.2, RP11-864G5.7, PRPS2, HPDL, MCAT, GKN2, CBY3, ZNF831, RP11-145E5.5, GCHFR, CALHM3, BRIX1, FOXL2, SPINK13, PPAN, H2AJ, HOXB6, PIM3, SERPINB5, MCM2, TMEM106C, RP11-1223D19.6,
CYB5B, CU104787.1, HOXC6, H2BC12, AC007136.1, RPS4XP12, RP11-507F16.1, AP000358.5, MRPS34, TSR1, CITED4, RP3-363L9.1, SEC14L4, P2RX5, SLX1A, H2BC7, POLA1, RNF223, TCFL5, GTPBP3, HMG20B, BIK, CTD-2116N17.1, H2BC15, RP11-350O14.18,
NME1P1, RP11-573D15.1, EIF2S3, GAL, GEMIN4, ESRRA, RP11-259G18.1, OTULINL, HRCT1, CTC-479C5.11, NDUFC2, H4C16, PDHA1, BARHL1, SIK1, BRINP3, PDF, ALOX12B, SRMS, ASF1B, H3C8, CTD-2165H16.3, SVEP1, RNF225, ACP4,
ELOA3P, MACROD1, THOC3, COX6CP2, RP11-603B24.6, PGP, POLR3E, DYNC2I2, NDRG1, HTATIP2, TINCR, ZNF622, RP11-561C5.4, SAMD9, SLC27A2, CTD-2015B23.2, GATA2, MRPL36, TRAP1, ASB9, RP11-311H10.7, CIMAP1B, DDIT4, RASSF1, RP1-27C22.1
